# A2058

Organism: Homo sapiens
Source: Harmonizome dataset CCLE Cell Line Gene CNV Profiles
Set type: cell line
Association: gene-cell line associations by copy number variation of gene across cell lines
Measurement: copy number variation by microarray

Human skin melanoma cell line, established from a 43 years adult caucasian male. (BRENDA Tissue and Enzyme Source Ontology, BTO_0002975)

High copy number (26):
- SH2D4B (SH2 domain containing 4B)
- SWT1 (SWT1 RNA endoribonuclease homolog)
- TRMT1L (tRNA methyltransferase 1L)
- OR2T35 (olfactory receptor family 2 subfamily T member 35 (gene/pseudogene))
- MIR4746 (microRNA 4746)
- UBXN6 (UBX domain protein 6)
- CHAF1A (chromatin assembly factor 1 subunit A)
- HDGFL2 (HDGF like 2)
- PLIN4 (perilipin 4)
- SMAD4 (SMAD family member 4)
- CREB3L3 (cAMP responsive element binding protein 3 like 3)
- SIRT6 (sirtuin 6)
- ATP11A (ATPase phospholipid transporting 11A)
- LRG1 (leucine rich alpha-2-glycoprotein 1)
- PLIN5 (perilipin 5)
- ANKRD24 (ankyrin repeat domain 24)
- GNG7 (G protein subunit gamma 7)
- SEMA6B (semaphorin 6B)
- CNTNAP2 (contactin associated protein 2)
- EBI3 (Epstein-Barr virus induced 3)
- TIPE1 (TNF alpha induced protein 8 like 1)
- MYDGF (myeloid derived growth factor)
- SHD (Src homology 2 domain containing transforming protein D)
- TMIGD2 (transmembrane and immunoglobulin domain containing 2)
- FSD1 (fibronectin type III and SPRY domain containing 1)
- YJU2 (YJU2 splicing factor homolog)

Low copy number (276):
MIR199B, MIR3154, C19orf44, EPS15L1, CALR3, KLF2, TNFSF14, C3, ZFP64, FCER2, RETN, PCP2, STXBP2, PET100, MCEMP1, TRAPPC5, XAB2, CAMSAP3, PGR, DNM1, ZNF833P, ZNF823, ZNF491, ZNF440, ZNF442,
ZNF433, ZNF763, ZNF799, ZNF627, ZNF564, SHFL, P2RY11, SNORD105, SNORD105B, DNMT1, S1PR2, EIF3G, MIR4322, ZNF709, AP1M1, ZNF563, ZNF20, TNFSF9, CD70, MCOLN1, ZNF439, ZNF441, ACP5, ZNF653, ODAD3,
ECSIT, ELAVL3, ELOF1, PRKCSH, CNN1, PLPPR2, RGL3, ANGPTL8, TMEM205, RAB3D, EPOR, SWSAP1, RDH8, BATF, ACTL9, OR2Z1, MBD3L1, FBXL12, ZNF559, ZNF846, ZNF559-ZNF177, OR7E24, ZNF699, ZNF177, OR7D4,
ZNF812P, ZNF561-AS1, ZNF561, ZNF266, ZNF562, MUC16, OR7D2, UBL5, ZNF558, PIN1, ZNF426, OR7G3, OR7G1, OR1M1, OR7G2, PDE4A, S1PR5, SLC44A2, AP1M2, TYK2, MIR1181, CDC37, MIR1238, KRI1, ATG4D,
CDKN2D, ZNF625-ZNF20, ZNF136, ZNF44, ZNF625, ZNF788P, ZNF69, CCDC159, KANK2, ZNF878, PPAN, PPAN-P2RY11, RAVER1, FDX2, ZGLP1, C3P1, MRPL4, ZNF121, ZNF560, ILF3-DT, ZNF682, C9orf85, ZNF253, ATP13A1, ZNF101,
LINC00663, ZNF700, ZNF506, TSPAN16, SPC24, DOCK6, ZNF138, ANGPTL6, ICAM1, COL5A3, LINC01005, OLFM2, ZNF735, ZNF736, PNPLA6, ZNF93, ZNF844, ZNF493, ICAM5, ICAM4, ZNF443, ICAM3, ZNF727, ILF3, LINC00664,
ZNF90, ZNF708, ZNF430, MIR3654, SLC16A4, MTHFD1L, MIR1270, ZNF486, ZNF738, ZNF85, ZNF714, ZNF431, HIP1, ZNF681, ZNF626, UPK3B, ZNF317, PHTF2, TMEM60, ZNF724, RPSA2, ZNF91, ZNF728, FGL2, PMS2P9,
YWHAG, SSC4D, LOC157273, LOC100287704, ZNF733P, CCDC146, DTX2P1-UPK3BP1-PMS2P11, MDH2, STYXL1, HSPB1, TMEM120A, POR, SNORA14A, MIR4651, RHBDD2, ZP3, CCL24, ZNF99, KEAP1, GSAP, SEMA3E, ZNF675, CFHR4, APTR, RSBN1L,
FDPSP2, DOHH, TEKTIP1, HMG20B, MFSD12, PTPN12, GNA15, S1PR4, NCLN, SEMA3A, DTX2, SMIM24, FZR1, TLE5, CELF5, ZNF679, CACNA2D1, IZUMO4, AP3D1, MOB3A, CNN2, SCAMP4, ADAT3, GAMT, RPS15,
ADAMTSL5, REEP6, PCSK4, C19orf25, APC2, DAZAP1, MEX3D, MBD3, ARHGAP45, ABCA7, MKNK2, CSNK1G2-AS1, BTBD2, EFNA2, TMEM259, GRIN3B, FAM174C, WDR18, NDUFS7, MUM1, LDLR, PLK5, UQCR11, PCLO, MIDN,
ATP5F1D, CSNK1G2, ZNF429, CIRBP-AS1, ABHD17A, POLR2E, KLF16, NFIC, GNA11, KISS1R, GPX4, CIRBP, REXO1, MIR1909, LOC100288123, CBARP, ARID3A, ZNF14, TCF3, LOC392196, ZNF705D, SRRM3, POMZP3, LOC100133091, KALRN,
ONECUT3
